Brain_Rickman01_50genes
Homo sapiens, GeneSigDB

Table 2. A subset of the 167 genes expressed at higher levels in grade IV tumors compared with grade I tumors  listed by category

Tissue: Brain
Study organism: Human
Platform: affy_HuGeneFL
Source paper: PMID 11559565, Table21

Genes (47):
- AMH (anti-Mullerian hormone)
- BIRC5 (baculoviral IAP repeat containing 5)
- CA2 (carbonic anhydrase 2)
- CALD1 (caldesmon 1)
- CDC20 (cell division cycle 20)
- CDK4 (cyclin dependent kinase 4)
- CDKN3 (cyclin dependent kinase inhibitor 3)
- CKS2 (CDC28 protein kinase regulatory subunit 2)
- FLNA (filamin A)
- FOXG1 (forkhead box G1)
- FOXM1 (forkhead box M1)
- FUS (FUS DNA/RNA binding protein)
- GAS1 (growth arrest specific 1)
- GDF15 (growth differentiation factor 15)
- GPR37 (G protein-coupled receptor 37)
- H2AC6 (H2A clustered histone 6)
- H4C15 (H4 clustered histone 15)
- HSPB1 (heat shock protein family B (small) member 1)
- IGFBP2 (insulin like growth factor binding protein 2)
- KPNA2 (karyopherin subunit alpha 2)
- LY6E (lymphocyte antigen 6 family member E)
- MCM2 (minichromosome maintenance complex component 2)
- MCM6 (minichromosome maintenance complex component 6)
- MCM7 (minichromosome maintenance complex component 7)
- MDK (midkine)
- MEST (mesoderm specific transcript)
- MYBL2 (MYB proto-oncogene like 2)
- MYLK (myosin light chain kinase)
- NRGN (neurogranin)
- NUDT1 (nudix hydrolase 1)
- ODC1 (ornithine decarboxylase 1)
- PCNA (proliferating cell nuclear antigen)
- POLD2 (DNA polymerase delta 2, accessory subunit)
- RAPGEF5 (Rap guanine nucleotide exchange factor 5)
- RFC4 (replication factor C subunit 4)
- SDC1 (syndecan 1)
- TGFBI (transforming growth factor beta induced)
- TNC (tenascin C)
- TOP2A (DNA topoisomerase II alpha)
- TSFM (Ts translation elongation factor, mitochondrial)
- TUBB3 (tubulin beta 3 class III)
- TUBG1 (tubulin gamma 1)
- TXN (thioredoxin)
- TYMS (thymidylate synthetase)
- UBE2C (ubiquitin conjugating enzyme E2 C)
- UBE2S (ubiquitin conjugating enzyme E2 S)
- VCAM1 (vascular cell adhesion molecule 1)
